GO term: phospholipid biosynthetic process
Species: Arabidopsis thaliana
Database: Gene Ontology annotations
Description: The chemical reactions and pathways resulting in the formation of a phospholipid, a lipid containing phosphoric acid as a mono- or diester.
Identifier: GO:0008654
Synonyms: phospholipid anabolism; phospholipid biosynthesis; phospholipid formation; phospholipid synthesis
Parent terms: is a phospholipid metabolic process; is a lipid biosynthetic process; is a organophosphate biosynthetic process
Child terms with annotated genes: isopentenyl diphosphate biosynthetic process (18); lipid A biosynthetic process (10); geranyl diphosphate biosynthetic process (13); geranylgeranyl diphosphate biosynthetic process (11); Kdo2-lipid A biosynthetic process (1); dolichyl monophosphate biosynthetic process (6); trans, trans-farnesyl diphosphate biosynthetic process (13); glycerophospholipid biosynthetic process (116); dimethylallyl diphosphate biosynthetic process (3); dolichol phosphate mannose biosynthetic process (3)
Aspect: biological process
Evidence codes: IBA biological aspect of ancestor; IDA direct assay; IEA electronic annotation; IGI genetic interaction; IMP mutant phenotype; TAS traceable author statement

Genes annotated directly (10):
- CDS1 (CDP-diacylglycerol synthase 1): acts upstream of or within, TAS PMID:9085581
- emb1187 (Protein kinase superfamily protein): acts upstream of or within, IMP PMID:25966764
- GPAT1 (glycerol-3-phosphate acyltransferase 1): involved in, IDA PMID:36454754
- LPLAT1 (MBOAT (membrane bound O-acyl transferase) family protein): acts upstream of or within, IGI with LPLAT1, LPLAT2, PAH1, PAH2 PMID:25268378 | involved in, IBA
- LPLAT2 (MBOAT (membrane bound O-acyl transferase) family protein): acts upstream of or within, IGI with LPLAT1, PAH1, PAH2 PMID:25268378 | involved in, IBA
- PAH1 (Lipin family protein): acts upstream of or within, IGI with LPLAT1, LPLAT2, PAH2 PMID:25268378
- PAH2 (phosphatidic acid phosphohydrolase 2): acts upstream of or within, IGI with LPLAT1, LPLAT2, PAH1 PMID:25268378
- PGP1 (phosphatidylglycerolphosphate synthase 1): acts upstream of or within, IDA PMID:12068104; IMP PMID:12609031 | involved in, IEA
- PIS1 (phosphatidylinositol synthase 1): acts upstream of or within, IDA PMID:10411624 | involved in, IEA
- PLMT (phospholipid N-methyltransferase): acts upstream of or within, IMP PMID:19366698

Genes annotated directly: involved in, IEA (13):
AAPT1, AAPT2, ATS2, CLS, LCBK2, MIPS1, MIPS2, MIPS3, PGPS2, PIS2, PSD1, PSD2, PSD3

Further genes annotated to more specific terms (150):
SEC14, AT3G45740, AT5G14850, AT3G29430, GGPS1, PLDP2, PLDP1, AT1G10900, AT3G14530, AT1G74320, FPS2, ATS1, DXPS1, AT5G46850, GPAT8, AT5G17250, AT5G62130, AT3G01380, GGPS6, AT3G54250, PIP5K1, AT3G45040, AT3G14510, CDPMEK, AT1G13640,
ARV2, GPAT3, AT5G21050, AT1G60890, AT4G26770, AT2G45990, ARV1, PI-4KBETA1, PIP5K4, FPS1, LPAT4, CLA1, PIP5K2, PECT1, AT1G17340, AT3G21530, AT4G22305, AT1G31910, FAB1C, ISPF, DPMS2, AT1G16560, AT1G51040, AT1G73600, GGPS3,
SETH2, CK1, LOI1, GPAT7, DPMS3, HMG1, PIPK11, LpxK, LpxC5, HDR, GPAT2, PIP5K6, LPAT3, DXPS3, PIP5K5, AT5G64090, AT3G43220, DXR, AT5G38360, LpxB, LPAT5, CDS2, AT4G35530, LpxC1, SETH1,
ISPD, FAB1A, TOR, LPAT2, CCT2, AT4G09760, AT2G48030, AT5G24240, AT3G47630, PI4K GAMMA 4, AT1G64460, ATSAC1, AT5G56610, HMGS, PMEAMT, FAB1D, PIPK10, CDS4, AT1G26270, FAB1B, ATPI4K ALPHA, VPS34, CDS5, PI4K GAMMA 1, AT5G35460,
AT3G32040, PIP5K9, CCT1, AT3G56600, LpxD1, AT3G14205, MK, AT2G18620, AT1G11880, XPL1, GPAT5, IPP1, AT2G16530, RBL10, PNT1, VTC4, KDTA, AT1G61280, LpxC3, MVD1, AT1G63110, PI4K GAMMA 7, AT4G17910, HDS, AT2G01690,
DPMS1, PSS1, PIP5K3, LpxC2, LpxC4, AT2G22530, GGPS2, AT3G20160, PI-4KBETA2, AT3G57170, AT1G72590, LEW1, GGPS4, AT5G20840, AT1G16040, IPP2, AT3G43840, AT4G24160, AT3G58830, AT1G53710, AT2G35680, AT2G32760, 5PTASE11, CPT, LpxD2
